Organism: Homo sapiens
Source: Harmonizome dataset GDSC Cell Line Gene Expression Profiles
Set type: cell line
Association: gene-cell line associations by differential expression of gene across cell lines
Measurement: gene expression by microarray

High expression (275):
GMCL1, CLN8, HMOX1, TSC22D3, FLJ42627, TKT, RARRES2, FARP1, DNM2, RAPGEF3, SLC3A1, ZNF264, ORC4, NCS1, AGPAT4, KCNJ15, PMM1, HNF1B, DENND4C, KCNJ13, TAF9B, ITGB3, CA12, ZBTB43, PFKFB3,
USP8, CDH16, EPS15L1, SIK1, THOC5, ABCC4, CCDC71, FXYD2, AK5, NQO2, SST, MYO1E, DIRAS2, ZNF395, SULT1C2, PFKP, DNM1, TRIM38, DALRD3, HSDL2, ZFP36L1, DGCR5, BTAF1, GAL3ST1, PDZK1,
DNA2, PSAP, SQSTM1, SMARCAL1, P4HA1, MECP2, GBE1, ARL4C, ECPAS, SMTN, FMNL2, UGCG, VEGFA, RNF5, PKM, SLC2A1, SCD, RSL1D1, TNS1, ARPP19, MAP4, GALNT14, FUBP1, ATRNL1, BHLHE40,
UXS1, LOC157562, COL18A1, COXFA4L2, RGS14, CDKN1A, GLS, CNTN6, SLCO4A1, PDXK, ADAMTS9, F10, CREB5, QARS, GPX3, PAX2, RBPMS, ENO2, STAC, TXN, EIF3D, ALDOA, SLC17A1, NRCAM, SLC25A16,
TNNT2, GPI, VAV3, TNIP1, HEBP1, CTSD, OPTN, IMPA2, LRRC37A, VCAN, SMAD5, SLC39A1, APPBP2, WBP2, SLC6A8, PRKAA2, AFF1, PRDM16, TUBGCP4, HAUS6, OGDHL, MTRF1L, POLG2, HDDC2, KCTD7,
SEC14L4, COPA, HAVCR1, SMPDL3A, BSDC1, ZNF80, UQCRH, MORC4, COX5B, ATP5MC3, PPFIA4, IBTK, VDAC2, PSPN, BNIP3, XCR1, LPIN1, APPL1, SNX1, CSTB, GNG13, ABCC2, UQCRC1, KCNJ16, UGT1A10,
SPTBN1, PFKFB4, RBCK1, CUTC, PDCL, PGBD5, CCNP, GPRC5C, PTPN3, DOCK3, MAPKAPK3, ANKZF1, NR1H4, ADCY8, UIMC1, CEBPZ, COL4A3, MACF1, OPRD1, ATF2, NOTCH1, SREK1IP1, BFAR, CCDC93, SYNJ2,
SEPTIN2, NOTCH2, MICU1, RNASET2, AMBP, CRKL, DRD4, PATJ, ISCA1, LAMTOR5, TEX264, ITPR3, UGT1A6, ANXA4, TIMM50, TWF2, PIWIL2, GJA3, MGLL, PWP1, NDUFA2, PDYN, LIF, SH3BP2, COL7A1,
SPAG9, FAM50A, SLC17A3, EFL1, HIGD1B, FBXO38, PRICKLE3, OGG1, FTH1, ZNF768, DDIT4, ACP5, WDR6, SERPINB6, BCAP31, DIP2A, CNIH4, GP6, RELN, ZNF710, G6PD, ORAI3, RAB40B, CYP27A1, CRNN,
GRN, TRIP10, PAQR6, NEFL, UBXN6, TCIRG1, COPS2, SNX27, RUFY1, CRYZ, GNAL, BCL2L1, NSUN5P1, ZNF749, TRIM32, FBXO17, PTPA, HERC1, GNRH1, NINJ1, GRTP1, SMAD3, LRRC41, TMCC1, MSH3,
HNF4A, NIPSNAP1, PPP1R26, PPP2R5A, FDXR, HINT1, ST13, SLC16A3, KBTBD11, RGS17, GGTLC1, TPI1, TPRA1, APOL2, PDGFB, SLC7A9, PWWP2A, NCKIPSD, MICOS10P1, ZDHHC11, ULK4, MGAT4B, TBX19, SUCLG2, CACNB4

Low expression (316):
UBR4, EXTL3, ICMT, CHIC2, CENPS, GLRX5, SCPEP1, CRELD2, SPCS3, CTNNB1, SRPRB, TAF6L, CNN2, INTS12, CDK2AP2, CASP3, MPHOSPH6, HSPBAP1, DNAJA1, ALKBH1, SNAP29, EPS8L1, RPRD1A, EIF2B2, FADD,
SLC35B1, PSKH1, TMEM168, MFSD1, RCAN1, FKBP1B, SRP19, KATNB1, PRDM2, THAP12, HAP1, TECPR2, THAP11, WRAP73, CALM1, ARL15, ATMIN, SAMHD1, MAN1A2, PHF20L1, ZFP69B, PCYT2, KIAA0586, MRFAP1L1, IFT56,
PPP1R8, IFI6, UCHL3, MPRIP, DHX35, H2AZ1, GK, ANAPC13, FKBP15, TMEM50A, PPP2R5E, PAQR3, EMC1, PPP4R1, MMACHC, RFX5, POLA2, DPAGT1, APH1B, DCTN3, GOLT1B, ATP1B3, FBXL6, YKT6, CEP85,
TMED10, ZBTB14, TSPAN13, SNRNP40, CTIF, ZNF614, MAPRE1, EED, HEATR3, MBD1, ENSA, HP1BP3, RNF141, FBXW7, SLC9A1, STMN3, NUDT9, PPT1, PSMA3, ALDH9A1, ZGPAT, SLC31A2, CALCB, DCK, SRSF7,
RUBCN, ALDH4A1, BANF1, EIF2S1, UBE2V2, THAP7, HLA-DOA, STX12, COPS4, TRAF5, HYOU1, NAGPA, ATAD3A, G3BP2, PCSK7, NUBP1, LEPROTL1, HYI, GIPC2, COL9A2, RGS11, KDM4C, POLR2K, CDC14A, COL1A1,
ALPG, ZNRD2, CDC37L1, ABCF2, DAD1, TMEM70, PIGQ, PSMC1, RIGI, CYLD, MARK3, ATP2A2, EIF2B1, NUP93, H3C10, STK38L, ACTR10, BDH2, SUSD6, BOLA1, TBC1D31, RER1, RBBP8, POLE2, MON2,
KLHL2, VPS54, CSTF1, POLR3B, SAXO6, TMEM165, TRA2B, CLTB, IQCH, GFUS, SNRNP27, PSME2, CLEC16A, PSMC2, DMAC2L, AGA, USP14, TACC1, CYP7B1, CSTF2, RPN1, FICD, TAX1BP1, HPS5, RAD51B,
FASTKD3, ACTL6A, CIRBP, CD163, FKBP14, CYP2E1, TMEM39A, PCDHGA1, SEC22A, YIPF1, ATP6V0D1, WDTC1, MTA2, CEBPG, HBEGF, MYBL2, SAE1, XKR8, TTLL5, SPA17, FDX1, ULBP2, NUCB2, MPDU1, THRB,
STYXL1, EXOSC4, SEC24D, SLC12A2, UBE2L6, DNAJC16, NDUFC2, HNRNPR, NARS2, ACP2, GABPB2, ZC3H14, DNAJC15, VTI1B, EFNB2, ACKR5, CASP1, PSMD7, HSD17B8, AREL1, TAOK3, LIMA1, AKT1, PTCRA, ETFDH,
ZNF207, DHX16, CCS, CEP76, SCARB1, TMEM126B, SPAG6, UBE2D3, PDIA4, ATP5IF1, PDE5A, PSMD11, RNF122, IFIT5, ELOA, MTMR12, PLTP, POLB, EIF5A, GNE, POP5, RABIF, HNRNPA2B1, SLC36A1, PIK3R3,
EBAG9, GYPB, TSR2, MGAT2, SLC39A9, HCFC2, UMPS, SNRPC, DDX24, DDX5, PINK1, SMAD2, GALNT1, IL1B, RERE, GZMB, H2AZ2, SIVA1, SENP3, POM121, RDH11, FTSJ1, CRLF1, TMEM50B, NPFFR1,
BRSK2, CD302, TYW2, GYPE, CGRRF1, TTF2, APOLD1, ASH2L, TAF2, SCFD1, LRFN3, PTK2B, WASHC5, LY96, CTNNBIP1, C2CD2L, NEMF, RAPGEF2, MAP4K5, H4C8, DDX3X, PTPN1, HIPK3, MCOLN1, STX17,
MKS1, RIOX2, AP1G1, HMOX2, CAMK1D, RPP40, PSMD2, AGO1, UGGT1, RMDN1, KPTN, DAP, EIF4E, GCAT, ZNF593, ANKRD12

Gene list: NCI-H28
disease: mesothelioma (pleura primary) (Cell Line Ontology, CLO_0008079)
